Organism: Homo sapiens
Source: Enrichr library Elsevier Pathway Collection
Set type: genes taking part in a curated pathway
Resource: http://www.transgene.ru/disease-pathways/

Genes (27):
- ATP2A2 (ATPase sarcoplasmic/endoplasmic reticulum Ca2+ transporting 2)
- ATP2A3 (ATPase sarcoplasmic/endoplasmic reticulum Ca2+ transporting 3)
- ATP2B1 (ATPase plasma membrane Ca2+ transporting 1)
- ATP2B2 (ATPase plasma membrane Ca2+ transporting 2)
- ATP2B4 (ATPase plasma membrane Ca2+ transporting 4)
- CAPN10 (calpain 10)
- CAPN2 (calpain 2)
- CAPN3 (calpain 3)
- CASR (calcium sensing receptor)
- CRYAA (crystallin alpha A)
- CRYAB (crystallin alpha B)
- CRYGB (crystallin gamma B)
- CRYGC (crystallin gamma C)
- CRYGD (crystallin gamma D)
- CRYGS (crystallin gamma S)
- EGF (epidermal growth factor)
- ERBB2 (erb-b2 receptor tyrosine kinase 2)
- ITPR1 (inositol 1,4,5-trisphosphate receptor type 1)
- MCU (mitochondrial calcium uniporter)
- PDGFRA (platelet derived growth factor receptor alpha)
- PDGFRB (platelet derived growth factor receptor beta)
- PLCG1 (phospholipase C gamma 1)
- RYR3 (ryanodine receptor 3)
- SLC8A1 (solute carrier family 8 member A1)
- SRC (SRC proto-oncogene, non-receptor tyrosine kinase)
- TGM2 (transglutaminase 2)
- VIM (vimentin)

Gene list: Ca2+ Toxicity in Lens Cells
